ZNF408 (zinc finger protein 408)
Homo sapiens, ChEA3 tissue library, lung

Content: genes co-expressed with the factor in samples of this tissue

Co-expressed genes (300):
GTF3C5, MARCKSL1P2, ARGFXP1, AC002314.4, BRAT1, H4C1, ZNF781, OR51E2, POMZP3, AC098614.2, MAPK12, TOR3A, ZNF668, ARGFX, SLC61A1, NGRN, H3P4, FKRP, KY, TSSC4, TTI2, AZU1, DAGLB, HMOX2, AP000721.4,
TUBD1, TOE1, RHNO1, ATP5PD, H4C9, RTCA, PPP4C, TBL3, MUL1, DDX49, RCE1, PTCH2, GPS1, DND1P1, ADAMTSL5, WDR31, LGR6, ISCA1, SHF, MAP2K2, MAP1LC3B, DOHH, FASTKD4, PLEKHJ1, H2AC25,
NDRG3, XYLT2, ZBTB17, RNF126, NSUN5, TRAF2, PLCD4, REXO1L11P, S1PR3, TMEM203, EBLN1, SGTA, ZNF324, CICP9, ZNF90P3, H2BC3, ACD, SNAPC2, TMEM120B, ZAR1L, RNPS1, ZNF48, H4C2, NOC4L, BRIX1,
HPS6, H2AC12, E4F1, ALKBH2, SIAE, DUS3L, TSSK6, TAF6L, DPF2, CDC34, SLC25A38, SEC22A, H3C12, H3C13, ERVW-2, RP11-285M22.2, MAF1, TMUB1, KBTBD4, INTS5, ZNF581, C1orf35, TPRA1, H4C11, ILKAP,
PRMT7, SPATA32, MAD1L1, OR9Q2, TRIM11, CLPP, VPS18, FBXO46, H2BC2P, ZNF485, PRKAG1, ENDOG, TPI1, BLCAP, MROH8, RPUSD1, YARS1, YDJC, LRFN1, MLST8, ZNF3, DBP, DAXX, RIC8A, TFIP11,
ZFR2, GPKOW, SLC25A1, BLOC1S4, NUP62, ANKRD54, MRPL10, PRR7, SPAG7, CD6, FBXL6, YRDC, PUF60, DPP9, LIN37, CCDC134, IP6K1, SGO1, PCDHGB8P, ELP5, FARSA, SF3B4, MKRN2, RBPMS2P1, ADAT3,
TARBP2, BUB3, DHX34, GNPTAB, HSF1, ZGPAT, IFRD2, MPG, UBL7, ALDOA, SSNA1, B4GALT3, C1orf122, SLC25A11, ZNF277, OR4F16, OR4F29, AKIP1, FIZ1, CPTP, CTC-487M23.8, PDXP, VENTX, CTC1, SPATA2L,
ZC3H3, RANGAP1, MAPK9, DERL1, TMEM248P1, SIRT7, TMEM222, THAP8, RPS2, PAXX, ZMYND19, CPNE1, CA5BP1, ZNF500, CHST7, GTF2IRD2, ADRM1, PREB, LMAN2, TSPAN10, TMEM115, E2F3P2, UAP1L1, CHAF1B, DEF8,
SHARPIN, SLC5A6, SUMO2P17, SNRPA, KIAA0586, H2AC7, THAP4, H2BC27P, MTCYBP24, H4C13, WDR46, AC090283.3, EMC9, POP7, GPR137, OSBPL10, KLHL2, TUT1, POMGNT2, TSR3, CCDC24, SCAND1, REEP4, H2AC4, PUSL1,
SF3A2, DHRS13, H3C15, H3C14, SKP2, KCTD5, PDRG1, FBXW5, RPS19BP1, BAK1, PRCC, KEAP1, RITA1, GPANK1, DIABLO, EEFSEC, FPGS, VTI1A, TUSC2, PTDSS1, POLRMT, FAM197Y4, RNF25, LSM12, CRCP,
FTSJ1, CLP1, ZNF296, CCDC85B, SNAI3, CAPZA3, AQP7P2, AEN, STUB1, RHBDD3, ZNF777, FASTK, RNF4, TMEM250, HES7, MEN1, FBXL15, NAIF1, INTS10, MLF2, CTU2, EMD, NDOR1, C5orf63, ZNF638,
TSPY17P, REXO4, DPH2, GATA3, ZSCAN21, GPATCH3, RP11-5P18.11, MIMS1, AC011225.1, GRAMD4P5, ADCK2, GRWD1, PPP2R5D, ATG4D, EMC6, U91328.2, MRPL44, H2AX, DVL2, ANKRD13D, AC009947.5, GAPDH, PTGES2, CDC5L, MAD2L2
